chromatin looping
Bos taurus, Gene Ontology annotations

A chromatin organization process that starts with the loading of an extrusion motor (by an SMC family complex) onto the chromatin, followed by chromatin extrusion that stops at loop anchoring sites on the chromosome.

Identifier: GO:0140588
Synonyms: chromatin loop assembly; DNA loop extrusion
Parent terms: is a chromatin organization
Aspect: biological process
Evidence codes: IEA electronic annotation; ISS sequence or structural similarity

Genes annotated directly (2):
- BRD2 (bromodomain containing 2): involved in, ISS
- NIPBL (NIPBL cohesin loading factor): involved in, IEA
